SLC4A8 (Homo sapiens): relations recorded in MSigDB transcription factor motif sets

SLC4A8 has its expression controlled by MYOD1; TCF3.